WAY-314465
Homo sapiens, Probes & Drugs

Targets (13):
- AMPC: biochemical pActivity 6.2
- GAA (alpha glucosidase): biochemical pActivity 4.55
- HTT (huntingtin): biochemical pActivity 5.6
- KMT2A (lysine methyltransferase 2A): biochemical pActivity 4.95
- LMNA (lamin A/C): biochemical pActivity 5.0
- MAPK1 (mitogen-activated protein kinase 1): biochemical pActivity 4.4
- MAPT (microtubule associated protein tau): biochemical pActivity 5.07
- MCL1 (MCL1 apoptosis regulator, BCL2 family member): biochemical pActivity 5.56
- MEN1 (menin 1): biochemical pActivity 4.95
- NFKB1 (nuclear factor kappa B subunit 1): biochemical pActivity 5.49
- NFKB2 (nuclear factor kappa B subunit 2): biochemical pActivity 5.49
- RELA (RELA proto-oncogene, NF-kB subunit): biochemical pActivity 5.49
- SMN1 (survival of motor neuron 1, telomeric): biochemical pActivity 4.95
